Set: follicular dendritic cell sarcoma
Species: Homo sapiens
Database: Harmonizome dataset DISEASES Text-mining Gene-Disease Association Evidence Scores
Description: A dendritic cell sarcoma cancer that effects the follicular dendritic cells. (Human Disease Ontology, DOID_6262)
Set type: disease
Association: gene-disease associations from automated text-mining of biomedical literature
Measurement: association by text-mining

Genes (42):
- CD68 (CD68 molecule)
- PPL (periplakin)
- FSCN3 (fascin actin-bundling protein 3)
- FSCN2 (fascin actin-bundling protein 2, retinal)
- FSCN1 (fascin actin-bundling protein 1)
- DSP (desmoplakin)
- CXCL13 (C-X-C motif chemokine ligand 13)
- EVPL (envoplakin)
- TNFAIP2 (TNF alpha induced protein 2)
- DSG3 (desmoglein 3)
- LY75 (lymphocyte antigen 75)
- TNFRSF8 (TNF receptor superfamily member 8)
- TCL1A (TCL1 family AKT coactivator A)
- BTC (betacellulin)
- NGFR (nerve growth factor receptor)
- TRAF1 (TNF receptor associated factor 1)
- CD34 (CD34 molecule)
- PTPRC (protein tyrosine phosphatase receptor type C)
- DSG1 (desmoglein 1)
- ARHGEF1 (Rho guanine nucleotide exchange factor 1)
- CLDN4 (claudin 4)
- CD209 (CD209 molecule)
- ACTA1 (actin alpha 1, skeletal muscle)
- LYVE1 (lymphatic vessel endothelial hyaluronan receptor 1)
- CLDN1 (claudin 1)
- CLDN7 (claudin 7)
- HBEGF (heparin binding EGF like growth factor)
- PAX5 (paired box 5)
- EGFR (epidermal growth factor receptor)
- PMEL (premelanosome protein)
- CD163 (CD163 molecule)
- REL (REL proto-oncogene, NF-kB subunit)
- CRNN (cornulin)
- NKX2-1 (NK2 homeobox 1)
- PAX2 (paired box 2)
- MLANA (melan-A)
- CD22 (CD22 molecule)
- EWSR1 (EWS RNA binding protein 1)
- CCNB1 (cyclin B1)
- SMUG1 (single-strand-selective monofunctional uracil-DNA glycosylase 1)
- SLC2A1 (solute carrier family 2 member 1)
- PDPN (podoplanin)
